Organism: Homo sapiens
Source: Harmonizome dataset TargetScan Predicted Nonconserved microRNA Targets
Set type: microRNA
Association: target gene-microRNA associations predicted using nonconserved miRNA seed sequences
Measurement: association by computational motif search

Genes (633):
GRIN2A, PCDHB9, GPR171, GPR17, NOTCH4, NFE2L1, CD2, INPP5B, WFDC8, SHOX, OR10W1, HAX1, TRIM5, SERPINE1, IGF2BP3, CPLX4, ABCB8, KRTAP4-7, PQBP1, FLT4, LHX8, AKT3, RUSF1, AMPD2, TRIM67,
C2CD3, GRIPAP1, PELI3, CNPY4, CEACAM8, ZNF124, DDX17, DOCK8-AS1, CHEK1, SLC47A1, B4GALT4, TMEM11, GSDMD, ING1, SUB1, KIF21A, RANBP10, NUTM1, MAP3K1, NODAL, RCOR2, DGKE, DNAAF5, TNN, ZNF385B,
ACBD4, CABP2, KCTD11, CNOT4, CSH1, LY6G5C, GH1, PPP6R3, TYK2, DYNLL2, PTRH1, GEM, TMT1A, SH2D1B, ARAF, TRIM9, GDF5, NDUFA10, HLA-G, CSHL1, MYT1, PNMA5, RLIM, SLCO3A1, TPM2,
ATG2A, ARC, EDAR, HPS1, ASB16, NOL9, TCOF1, KRT16, LYSMD1, CKB, SCGB1A1, HSPB2, CRABP2, CAMK2A, PDE4B, UNC5CL, CCDC74B, DOK3, PCYOX1L, IL4R, CDT1, TPRG1, GPR132, MAPK14, SRM,
LOXL3, BMP1, NELFB, ZNF93, NRAP, SH2D7, NOL3, SIRT5, CSNK2A2, PCARE, ZNF793, PSMD9, EHD2, PDIA6, GJA4, SPECC1, ZNF506, MGAT3, SLC5A5, PDE6G, CCDC74A, SLC28A1, NECAB2, GUCA2B, ADAMTS7,
LIMD2, ADAP2, CXADR, PEBP4, ACACA, SMARCC1, MUC12, DHX58, PLEKHM2, BCKDHB, LINC02909, PRND, PYGB, GSG1, LZTS1, ZBTB7C, TMEM140, KCNAB3, CDK9, SH3PXD2B, LYRM9, PGAM5, AP4S1, ELMO1, PKP2,
DIPK2B, CRTC1, RNPEPL1, USH1G, INO80E, TMEM129, HOOK3, POLR3H, RHOA, POU2F3, TEX261, ANO6, LCN8, PRR14L, BSPRY, EMX1, LHX6, CAMK1G, MAST3, SYT2, KIF21B, GLE1, FBXO46, PARS2, PPM1M,
TOX2, SH3D19, HDAC7, EEIG1, UQCC6, MEAF6, CRX, ZNF598, SOST, TRIM26, CYB5R3, RBBP8NL, TRIL, ATXN7L1, TRPM2, VDR, MAP2K7, HMGA1, CCDC69, ZNF493, RTL4, SETD1A, FGF18, TMEM178B, PDLIM2,
SLC37A1, ATL2, DERL3, CTCF, IL17REL, CDC6, RHBDF2, NHERF2, ZHX3, POLR1G, LHPP, MRPL49, ACSF3, ACACB, FBXO44, CKM, TMCO4, ATRN, TBX3, ITPRIP, CTNS, PHF12, SLX4, HOXD9, CISD1,
DELE1, ABTB2, PCDHB11, FGFR1, GREB1, DYNC1LI2, SYNDIG1L, ACOT11, LRP8, GTF2E1, ZNF709, SCAMP4, ULK2, ZFYVE28, DNAJC24, SLC43A2, TMEM119, LPCAT2, RBM43, YJU2B, FAM8A1, GPR88, COL4A3, FGF19, RAB1B,
TRIM54, PDE6B, RALGPS1, FADS6, ZFYVE1, TXLNG, VMAC, LMOD1, SERPINB8, BICD2, LRCH4, ZNF490, ZSCAN2, MTUS2, PAX1, CACNA2D2, SIKE1, RPL27A, UBXN2B, RAVER1, AFF3, ZBTB42, RAB3A, JRK, MAP3K9,
SEPTIN9, PGPEP1, MBD1, RNF4, NPNT, ZNF213, PPT2, PEX26, DTX3L, CLCN6, PLA2G5, RNH1, MRPL12, OSBPL10, PTDSS2, TTBK1, ZBTB3, RHBDL1, GNPTAB, KHK, NR2E3, PGAP6, CTDSP1, SKI, TSPAN3,
SMARCE1, WASF2, SPATA16, TAFAZZIN, CYP4A11, PPM1G, RNF8, NATD1, FAM20A, GLRX3, RAB21, LRRN4CL, ZNF787, PRDM7, YKT6, ANKS1A, GLYR1, ZNF202, GOLGA3, RPIA, DCANP1, SPATA31J1, SYDE2, GPC1, WNT3A,
GRHL2, RTCB, UNC119B, NDUFA11, PPP1R1B, REXO1L1P, CLIP2, WIPI2, CEP41, MASP2, APPBP2, STMN1, LRRC18, PPP1R17, NACC1, ADD1, LCK, HPD, ERGIC1, CLN6, COPS6, HLA-DQB2, TAB1, NFYC, CCNDBP1,
ZNF875, CSDC2, TRPC6, SLC6A17, LLGL1, AP3S1, NUP188, PODNL1, MAPK13, CILP, ADAP1, KIRREL2, PDGFRB, CALML3, MRPS16, TYROBP, FHIP2A, GPR39, ALX3, SMG5, PEA15, BCL9, FOXA3, CHRNA9, SLC38A4,
EGFR, BCL7A, HYOU1, LETM2, FBXO4, BBX, PPIA, TMEM50A, FAM193A, SLC41A2, PBX1, BMP2, CYP4F22, SFRP2, RDH8, STK40, SH2B3, NICN1, RECQL5, RASD2, INKA2, ZNF823, SEPTIN3, DNAJA4, PFKFB2,
ARHGDIA, KLHL7, RFLNB, TCTN2, CD40LG, MIR1-1HG, CCDC40, C11orf21, PAQR8, LARGE1, LCORL, HRH2, PKP1, AMER3, COL6A2, THNSL2, PRRX1, ZNF783, MAP1A, USP37, CAPN14, TNFSF15, MPPED2, SYNJ1, MLF2,
GPLD1, MSL3, PCBP3, BCL9L, RAB3GAP2, AFAP1, JHY, MGP, USP27X, COL23A1, RPTOR, BMP8A, RAB42, ATF7IP2, CNIH2, TMCC3, COL4A5, CASP10, ENDOV, GAS2L2, ZNF706, MAF, ZGPAT, MASP1, C15orf40,
KLF15, ENTPD5, CD276, SERTAD2, SNX33, HHLA2, WSCD1, PRDM6, ZWINT, ZNF609, ZMYM3, CLTC, CLSTN2, MS4A2, TMEM121B, ATF3, TYSND1, MOBP, GDPD4, NR5A1, ISM1, TRMT44, OSGIN1, TRPC4AP, PUM2,
PTGER3, UBR3, SSTR5, NHEJ1, INPP5J, IL19, EPS8L2, DCTN3, CLEC2L, PTPN23, SUGP1, FLNB, ITIH4, ZNF747, MT4, CERS4, DIRAS1, PROP1, AVPR1B, THEM4, THEM6, KCNK3, ICMT, AIFM2, TMEM132E-DT,
CLEC18A, SLC71A2, ANXA11, STAT6, SYPL2, FAM185A, PPM1H, USP13, BICRA, S100A11, TCF15, NCCRP1, GNAO1, DGKZ, CAND2, FNDC10, SNX15, TEX28, CLEC18B, PLPP3, MRAS, ZYX, LCN10, KLK3, TRIM46,
CABP4, TSPAN11, COL4A6, HLA-B, CD1D, TRANK1, SCLY, EFHD1, TMEM240, TMEM229B, SOX10, MALL, COBL, FRMD8, TIAM1, FBXL6, RUFY4, MED29, SYNPO, RGPD6, RGPD8, MMEL1, BACE2, CHST11, SERGEF,
DDX11, CELF6, CFAP73, SYNGAP1, RGPD5, KIR2DL4, RTP1, WAS, DIP2B, TNFSF9, ZNF527, NR2F1, SDS, DUXA, LAS1L, TMEM120B, ZFP64, NUDCD3, ZNF517, KIR3DL3, KIR2DL5A, PAX7, AZGP1, STAB2, CISH,
APOL1, RND2, IRF7, FLJ22184, C10orf67, KIR2DL5B, ATPAF1, NPHP4, DUSP23, PPM1F, COMT, ADAMTS14, KIR3DL2, SVOP, DAG1, MTFMT, OSBP2, ZNF771, COX6B2, PIK3R6, TBC1D10A, TRIM68, CYB561A3, PLAGL2, GCM1,
ABI3, WFDC2, SUSD6, GABRP, KIR3DS1, PLAC4, RGPD1, RGPD4, PHLDB1, OS9, TMEM150A, SH3RF3, AFDN, DPP9-AS1, MRPL11, USF2, AGXT, CDCP1, NDUFV3, NDUFV1, SCO1, NCAPH2, EN1, PADI2, XPNPEP2,
NNAT, TRABD, GPR173, MR1, KAZN, NUDT19, ZMAT2, SLC4A11

Gene list: hsa-miR-541
microRNA 541. microRNAs (miRNAs) are short (20-24 nt) non-coding RNAs that are involved in post-transcriptional regulation of gene expression in multicellular organisms by affecting both the stability and translation of mRNAs. miRNAs are transcribed by RNA polymerase II as part of capped and polyadenylated primary transcripts (pri-miRNAs) that can be either protein-coding or non-coding. The primary transcript is cleaved by the Drosha ribonuclease III enzyme to produce an approximately 70-nt stem-loop precursor miRNA (pre-miRNA), which is further cleaved by the cytoplasmic Dicer ribonuclease to generate the mature miRNA and antisense miRNA star (miRNA*) products. The mature miRNA is incorporated into a RNA-induced silencing complex (RISC), which recognizes target mRNAs through imperfect base pairing with the miRNA and most commonly results in translational inhibition or destabilization of the target mRNA. The RefSeq represents the predicted microRNA stem-loop. [provided by RefSeq, Sep 2009] (NCBI Entrez Gene Database, 100126308)
Link: http://www.targetscan.org/cgi-bin/targetscan/vert_70/targetscan.cgi?mirg=hsa-miR-541
